heterocycle biosynthetic process
Homo sapiens, Harmonizome dataset GO Biological Process Annotations 2023

The chemical reactions and pathways resulting in the formation of heterocyclic compounds, those with a cyclic molecular structure and at least two different atoms in the ring (or rings). (Gene Ontology, GO_0018130)

Link: http://amigo.geneontology.org/amigo/term/GO_0018130
Set type: biological process
Association: gene-biological process associations from curated gene annotations
Measurement: association by literature curation

Genes (12):
- ALOX5 (arachidonate 5-lipoxygenase)
- GCH1 (GTP cyclohydrolase 1)
- GPHN (gephyrin)
- HDC (histidine decarboxylase)
- LIAS (lipoic acid synthetase)
- MOCOS (molybdenum cofactor sulfurase)
- MOCS2 (molybdenum cofactor synthesis 2)
- NOXRED1 (NADP dependent oxidoreductase domain containing 1)
- PRG3 (proteoglycan 3, pro eosinophil major basic protein 2)
- PYCR1 (pyrroline-5-carboxylate reductase 1)
- PYCR2 (pyrroline-5-carboxylate reductase 2)
- PYCR3 (pyrroline-5-carboxylate reductase 3)
